Phenotype: Retinal dysplasia
Species: Homo sapiens
Database: Human Phenotype Ontology gene annotations
Description: Abnormal growth and differentiation, structure and appearance of the retina present from birth.
Identifier: HP:0007973
Synonyms: Dysplasia/hypoplasia of the retina; Retinal dysgenesis
Parent terms: is a Abnormal retinal morphology

Genes with this phenotype in their diseases (28):
- INPP5E (inositol polyphosphate-5-phosphatase E): Joubert syndrome 1 (OMIM:213300, occasional)
- DNAJC21 (DnaJ heat shock protein family (Hsp40) member C21): bone marrow failure syndrome 3 (OMIM:617052, 1/4)
- POMGNT2 (protein O-linked mannose N-acetylglucosaminyltransferase 2 (beta 1,4-)): muscular dystrophy-dystroglycanopathy (congenital with brain and eye anomalies), type a, 8 (OMIM:614830, 2/6); Walker-Warburg syndrome (ORPHA:899, very frequent)
- LARGE1 (LARGE xylosyl- and glucuronyltransferase 1): muscular dystrophy-dystroglycanopathy (congenital with brain and eye anomalies), type A6 (OMIM:613154, 1/2); muscular dystrophy-dystroglycanopathy (congenital with brain and eye anomalies), type A1 (OMIM:236670, 2/2); Walker-Warburg syndrome (ORPHA:899, very frequent)
- POMT2 (protein O-mannosyltransferase 2): muscular dystrophy-dystroglycanopathy (congenital with brain and eye anomalies), type A1 (OMIM:236670, 2/2); Walker-Warburg syndrome (ORPHA:899, very frequent)
- FKTN (fukutin): Congenital muscular dystrophy, Fukuyama type (ORPHA:272, occasional); muscular dystrophy-dystroglycanopathy (congenital with brain and eye anomalies), type A, 4 (OMIM:253800, occasional); muscular dystrophy-dystroglycanopathy (congenital with brain and eye anomalies), type A1 (OMIM:236670, 2/2); 1 more
- TBC1D32 (TBC1 domain family member 32): Alsahan-Harris syndrome (OMIM:621307, 2/7)
- POMT1 (protein O-mannosyltransferase 1): muscular dystrophy-dystroglycanopathy (congenital with brain and eye anomalies), type A1 (OMIM:236670, 2/2); Walker-Warburg syndrome (ORPHA:899, very frequent)
- COX7B (cytochrome c oxidase subunit 7B): Microphthalmia with linear skin defects syndrome (ORPHA:2556, occasional)
- POMK (protein O-mannose kinase): Walker-Warburg syndrome (ORPHA:899, very frequent)
- NDP (norrin cystine knot growth factor NDP): Norrie disease (OMIM:310600)
- HCCS (holocytochrome c synthase): Microphthalmia with linear skin defects syndrome (ORPHA:2556, occasional)
- MAU2 (MAU2 sister chromatid cohesion factor): Cornelia de Lange syndrome 7 (OMIM:621570, 1/16)
- DAG1 (dystroglycan 1): Walker-Warburg syndrome (ORPHA:899, very frequent)
- NDUFB11 (NADH:ubiquinone oxidoreductase subunit B11): Microphthalmia with linear skin defects syndrome (ORPHA:2556, occasional)
- TUBB (tubulin beta class I): complex cortical dysplasia with other brain malformations 6 (OMIM:615771, 1/3)
- POMGNT1 (protein O-linked mannose N-acetylglucosaminyltransferase 1 (beta 1,2-)): muscular dystrophy-dystroglycanopathy (congenital with brain and eye anomalies), type A3 (OMIM:253280, 20/20); Walker-Warburg syndrome (ORPHA:899, very frequent)
- COL4A1 (collagen type IV alpha 1 chain): Walker-Warburg syndrome (ORPHA:899, very frequent)
- FOXE3 (forkhead box E3): Congenital primary aphakia (ORPHA:83461, frequent)
- FKRP (fukutin related protein): muscular dystrophy-dystroglycanopathy (congenital with brain and eye anomalies), type A1 (OMIM:236670, 2/2); Walker-Warburg syndrome (ORPHA:899, very frequent)
- KIF11 (kinesin family member 11): Microcephaly-chorioretinopathy-lymphedema syndrome (ORPHA:2526, occasional)
- FLNB (filamin B): Atelosteogenesis type I (ORPHA:1190, occasional)
- RXYLT1 (ribitol xylosyltransferase 1): muscular dystrophy-dystroglycanopathy (congenital with brain and eye anomalies), type a, 10 (OMIM:615041, 6/6); Walker-Warburg syndrome (ORPHA:899, very frequent)
- CRPPA (CDP-L-ribitol pyrophosphorylase A): muscular dystrophy-dystroglycanopathy (congenital with brain and eye anomalies), type A, 7 (OMIM:614643); Walker-Warburg syndrome (ORPHA:899, very frequent)
- PDE6D (phosphodiesterase 6D): Joubert syndrome 22 (OMIM:615665)
- B4GAT1 (beta-1,4-glucuronyltransferase 1): muscular dystrophy-dystroglycanopathy (congenital with brain and eye anomalies), type A13 (OMIM:615287, 2/4); Walker-Warburg syndrome (ORPHA:899, very frequent)
- COL11A1 (collagen type XI alpha 1 chain): Stickler syndrome type 2 (OMIM:604841, 1/1)
- B3GALNT2 (beta-1,3-N-acetylgalactosaminyltransferase 2): Walker-Warburg syndrome (ORPHA:899, very frequent)
